medium chain acyl-CoA dehydrogenase deficiency
Danio rerio, Alliance of Genome Resources disease annotations

A lipid metabolism disorder that is characterized by a deficiency of the enzyme medium chain acyl-CoA dehydrogenase that results in the inability to convert medium chain fatty acids to energy, particularly during fasting.

Identifier: DOID:0080153
Synonyms: ACADMD; ACADM deficiency; Carnitine Deficiency Secondary To Medium-Chain Acyl-Coa Dehydrogenase Deficiency; deficiency of medium-chain acyl-coa dehydrogenase; MCAD; MCAD deficiency
Parent terms: is a lipid metabolism disorder
Evidence codes: IEA electronic annotation

Associated genes (1):
- acadm (acyl-CoA dehydrogenase medium chain): implicated via orthology, IEA based on ACADM (Hsa), Acadm (Mmu)
